PMSF
Homo sapiens, Probes & Drugs

Targets (15):
- FAAH (fatty acid amide hydrolase): biochemical pActivity 4.89
- CMA1 (chymase 1): inhibitor; covalent
- ELANE (elastase, neutrophil expressed): biochemical pActivity 4.15
- PRSS2 (serine protease 2): biochemical pActivity 5.0
- LYPLA2 (lysophospholipase 2): inhibitor; covalent
- D14: inhibitor; covalent
- SUB: inhibitor; covalent
- ESTB: inhibitor; covalent
- LRP1 (LDL receptor related protein 1): inhibitor; covalent
- PACC1 (proton activated chloride channel 1): inhibitor; covalent
- RSBQ: inhibitor; covalent
- PRSS1 (serine protease 1): biochemical pActivity 5.0
- PRSS3 (serine protease 3): biochemical pActivity 5.0
- FENB: inhibitor; covalent
- PRTN3 (proteinase 3): biochemical pActivity 4.72
